Organism: Homo sapiens
Source: Harmonizome dataset CTD Gene-Chemical Interactions
Set type: chemical
Association: gene-chemical associations by manual literature curation
Measurement: association by literature curation

Genes (26):
SOD2, GGT1, TNFRSF1B, CCND1, SELP, FOS, SOD1, CXCL2, CAT, CSF2, IL1B, IFNG, TNF, BAX, CCL2, IL6, CBS, JUN, TP53, RB1, CXCL8, CRP, E2F2, PCNA, NQO1,
GSR

Gene set: Nitrogen Dioxide
A nitrogen oxide that has formula NO2. (Chemical Entities of Biological Interest Ontology, CHEBI_33101)
Link: http://ctdbase.org/detail.go?type=chem&acc=D009585
